alpha-glucoside transport
Bos taurus, Gene Ontology annotations

The directed movement of alpha-glucosides into, out of or within a cell, or between cells, by means of some agent such as a transporter or pore. Alpha-glucosides are glycosides in which the sugar group is a glucose residue, and the anomeric carbon of the bond is in an alpha configuration.

Identifier: GO:0000017
Parent terms: is a glucoside transport
Aspect: biological process
Evidence codes: IEA electronic annotation

Genes annotated directly (1):
- SLC5A1 (solute carrier family 5 member 1): involved in, IEA
